# ARF1

Organism: Homo sapiens
Source: Harmonizome dataset Hub Proteins Protein-Protein Interactions
Set type: hub protein
Association: protein-hub protein associations from aggregated protein-protein interaction data
Measurement: association by data aggregation

ADP-ribosylation factor 1. ADP-ribosylation factor 1 (ARF1) is a member of the human ARF gene family. The family members encode small guanine nucleotide-binding proteins that stimulate the ADP-ribosyltransferase activity of cholera toxin and play a role in vesicular trafficking as activators of phospholipase D. The gene products, including 6 ARF proteins and 11 ARF-like proteins, constitute a family of the RAS superfamily. The ARF proteins are categorized as class I (ARF1, ARF2 and ARF3), class II (ARF4 and ARF5) and class III (ARF6), and members of each class share a common gene organization. The ARF1 protein is localized to the Golgi apparatus and has a central role in intra-Golgi transport. Multiple alternatively spliced transcript variants encoding the same protein have been found for this gene. [provided by RefSeq, Jul 2008] (NCBI Entrez Gene Database, 375)

Genes (82):
- ANKLE1 (ankyrin repeat and LEM domain containing 1)
- AP1B1 (adaptor related protein complex 1 subunit beta 1)
- AP1G1 (adaptor related protein complex 1 subunit gamma 1)
- AP3B1 (adaptor related protein complex 3 subunit beta 1)
- AP3D1 (adaptor related protein complex 3 subunit delta 1)
- AP3S2 (adaptor related protein complex 3 subunit sigma 2)
- AP4E1 (adaptor related protein complex 4 subunit epsilon 1)
- AP4M1 (adaptor related protein complex 4 subunit mu 1)
- ARF1 (ARF GTPase 1)
- ARF4 (ARF GTPase 4)
- ARFGAP1 (ARF GTPase activating protein 1)
- ARFGEF2 (ARF guanine nucleotide exchange factor 2)
- ARFIP1 (ARF interacting protein 1)
- ARFIP2 (ARF interacting protein 2)
- ARHGAP21 (Rho GTPase activating protein 21)
- ASAP1 (ArfGAP with SH3 domain, ankyrin repeat and PH domain 1)
- ASAP2 (ArfGAP with SH3 domain, ankyrin repeat and PH domain 2)
- BACH1 (BTB domain and CNC homolog 1)
- BAIAP2 (BAR/IMD domain containing adaptor protein 2)
- C11orf68 (chromosome 11 open reading frame 68)
- CCPG1 (cell cycle progression 1)
- CHCHD4 (coiled-coil-helix-coiled-coil-helix domain containing 4)
- CHRM3 (cholinergic receptor muscarinic 3)
- COPB1 (coat protein complex I subunit beta 1)
- COPE (coat protein complex I subunit epsilon)
- COPG1 (coat protein complex I subunit gamma 1)
- CTSC (cathepsin C)
- CYTH1 (cytohesin 1)
- CYTH2 (cytohesin 2)
- DLG4 (discs large MAGUK scaffold protein 4)
- DNAJB4 (DnaJ heat shock protein family (Hsp40) member B4)
- DNAJC6 (DnaJ heat shock protein family (Hsp40) member C6)
- DUSP12 (dual specificity phosphatase 12)
- EEF1G (eukaryotic translation elongation factor 1 gamma)
- GABARAPL1 (GABA type A receptor associated protein like 1)
- GGA1 (golgi associated, gamma adaptin ear containing, ARF binding protein 1)
- GGA2 (golgi associated, gamma adaptin ear containing, ARF binding protein 2)
- GGA3 (golgi associated, gamma adaptin ear containing, ARF binding protein 3)
- GOSR2 (golgi SNAP receptor complex member 2)
- GOT1 (glutamic-oxaloacetic transaminase 1)
- GPLD1 (glycosylphosphatidylinositol specific phospholipase D1)
- HNRNPK (heterogeneous nuclear ribonucleoprotein K)
- INSR (insulin receptor)
- KDELR1 (KDEL endoplasmic reticulum protein retention receptor 1)
- KIF1C (kinesin family member 1C)
- KIF23 (kinesin family member 23)
- MDM4 (MDM4 regulator of p53)
- MOGS (mannosyl-oligosaccharide glucosidase)
- MYC (MYC proto-oncogene, bHLH transcription factor)
- NCR1 (natural cytotoxicity triggering receptor 1)
- NOA1 (nitric oxide associated 1)
- NPM1 (nucleophosmin 1)
- OPRM1 (opioid receptor mu 1)
- ORM2 (orosomucoid 2)
- PEX2 (peroxisomal biogenesis factor 2)
- PICK1 (protein interacting with PRKCA 1)
- PIP5K1A (phosphatidylinositol-4-phosphate 5-kinase type 1 alpha)
- PLA2G6 (phospholipase A2 group VI)
- PLD1 (phospholipase D1)
- PLD2 (phospholipase D2)
- PLEKHA8 (pleckstrin homology domain containing A8)
- PLIN2 (perilipin 2)
- PMP2 (peripheral myelin protein 2)
- PSD3 (pleckstrin and Sec7 domain containing 3)
- RAB1A (RAB1A, member RAS oncogene family)
- RAD52 (RAD52 DNA repair protein)
- RALA (RAS like proto-oncogene A)
- RO60 (Ro60, Y RNA binding protein)
- RPN1 (ribophorin I)
- RPN2 (ribophorin II)
- S100B (S100 calcium binding protein B)
- SELENOI (selenoprotein I)
- SLC31A2 (solute carrier family 31 member 2)
- SPSB1 (splA/ryanodine receptor domain and SOCS box containing 1)
- SURF4 (surfeit 4)
- TIMM50 (translocase of inner mitochondrial membrane 50)
- TMED10 (transmembrane p24 trafficking protein 10)
- TMED2 (transmembrane p24 trafficking protein 2)
- TRAF3IP2 (TRAF3 interacting protein 2)
- TRIM21 (tripartite motif containing 21)
- TSEN15 (tRNA splicing endonuclease subunit 15)
- WBP11 (WW domain binding protein 11)

Link: http://www.ncbi.nlm.nih.gov/gene/375
